Organism: Mus musculus
Source: MSigDB 2026.2.Mm, Mammalian Phenotype Ontology

Members (69):
Htra2, Ndn, Twist2, 2310039L15Rik, Myoz1, Slc26a4, Inpp4a, Taok1, Slc6a5, Lmna, Htr2c, Pex13, Tardbp, Ercc1, Plod1, Hcrtr2, Slc12a6, Pcdh15, Slc7a7, Prrt2, Btd, Adra1d, Ppargc1a, Slc18a3, Clcn1,
Pmm2, Slc6a9, Aspa, Dst, Wnt1, Mybpc2, Dscam, Pex7, Olig2, Gatm, Sox2, Cacna1a, Slc6a8, Zic1, Glra1, Vapb, Ptgs1, Hipk2, Hcrt, Clmp, Th, Tubb4a, Atp1a3, Glrb, Vps16,
Slc39a14, Sod2, Zdhhc9, Pts, Lamb1, Strada, Tor1a, Ptchd1, Runx3, Ttpa, Elp2, Prepl, Kcnj6, Nr2f1, Ndufs4, Dmd, Slc32a1, Atcay, Scn8a

Gene list: MP_ABNORMAL_MUSCLE_TONE
anomaly in the resting tautness or laxity of a muscle, normally somewhere in the middle of the range between total contraction and total relaxation
Exact source: MP:0004142
